Organism: Mus musculus
Source: miEAA, miRTarBase mature

microRNAs (12):
- mmu-miR-34b-5p
- mmu-miR-706
- mmu-miR-467f
- mmu-miR-665-3p
- mmu-miR-669f-3p
- mmu-miR-10a-5p
- mmu-miR-3082-5p
- mmu-miR-466f-3p
- mmu-miR-10b-5p
- mmu-miR-350-3p
- mmu-miR-339-5p
- mmu-miR-466l-3p

microRNA set: Zbtb6
